GO term: preribosome
Species: Dictyostelium discoideum
Database: Gene Ontology annotations
Description: Any complex of pre-rRNAs, ribosomal proteins, and associated proteins formed during ribosome biogenesis.
Identifier: GO:0030684
Parent terms: is a ribonucleoprotein complex
Child terms with annotated genes: 90S preribosome (24); preribosome, large subunit precursor (19); preribosome, small subunit precursor (10); small-subunit processome (45)
Aspect: cellular component
Evidence codes: IEA electronic annotation

Genes annotated directly: part of, IEA (4):
- mrt4 (mRNA turnover protein 4)
- rpl17 (S60 ribosomal protein L17)
- bms1l (BMS1-like ribosome biogenesis protein)
- mak16l (MAK16-like protein)

Further genes annotated to more specific terms (74):
nol6, rps7, DDB_G0278751, DDB_G0282497, rio2, nip7, DDB_G0289415, DDB_G0275403, pwp2, bxdc5, nol5a, DDB_G0270496, cirh1a, DDB_G0290029, DDB_G0290555, DDB_G0292468, DDB_G0268098, utp23, DDB_G0278331, wdr12, wdr46, wdr3, DDB_G0279321, rps9, nop14,
DDB_G0272090, rio1, DDB_G0290031, utp14, utp6, utp11, fsjC, imp3, emg1, DDB_G0280805, nhp2l1, rps6, DDB_G0285875, DDB_G0279835, DDB_G0279755, fbl, utp13, nat10, mpp10, dimt1l, DDB_G0284383, rcl1, DDB_G0272686, bysl, rps13,
rps5, DDB_G0281839, DDB_G0269830, DDB_G0293412, sas10, fcf1, utp20, DDB_G0284817, rps14, ppan, DDB_G0290181, utp18, wdr36, ltv1, wdr75, DDB_G0276255, nol10, DDB_G0289235, imp4, DDB_G0276815, helA, rrs1, pno1, DDB_G0279821
